Organism: Homo sapiens
Source: Harmonizome dataset DISEASES Text-mining Gene-Disease Association Evidence Scores
Set type: disease
Association: gene-disease associations from automated text-mining of biomedical literature
Measurement: association by text-mining

Genes (19):
- GLRA2 (glycine receptor alpha 2)
- LARGE2 (LARGE xylosyl- and glucuronyltransferase 2)
- SLC7A11 (solute carrier family 7 member 11)
- ADD3 (adducin 3)
- ADRA2A (adrenoceptor alpha 2A)
- CEBPD (CCAAT enhancer binding protein delta)
- TBX1 (T-box transcription factor 1)
- ELP1 (elongator acetyltransferase complex subunit 1)
- SMPD1 (sphingomyelin phosphodiesterase 1)
- VCP (valosin containing protein)
- PSEN2 (presenilin 2)
- NF1 (neurofibromin 1)
- TARDBP (TAR DNA binding protein)
- CD6 (CD6 molecule)
- GRN (granulin precursor)
- SLC6A4 (solute carrier family 6 member 4)
- APOH (apolipoprotein H)
- ADAMTS13 (ADAM metallopeptidase with thrombospondin type 1 motif 13)
- PSEN1 (presenilin 1)

Gene list: dyscalculia
A learning disability involving a math disability can cause such difficulties as learning math concepts (such as quantity, place value, and time), difficulty memorizing math facts, difficulty organizing numbers, and understanding how problems are organized on the page. (Human Disease Ontology, DOID_12568)
